Organism: Homo sapiens
Source: miEAA, NPInter mature

microRNAs (16):
hsa-miR-142-3p hsa-miR-2355-5p hsa-miR-27b-3p hsa-miR-382-3p hsa-miR-431-3p hsa-miR-4327 hsa-miR-454-3p hsa-miR-519a-3p hsa-miR-519b-3p hsa-miR-519c-3p hsa-miR-548o-3p hsa-miR-579-3p hsa-miR-599 hsa-miR-664a-3p hsa-miR-708-3p hsa-miR-802

microRNA set: TMTC1
